Disease: Congenital muscular dystrophy with intellectual disability and severe epilepsy
Species: Homo sapiens
Database: Orphanet rare diseases and associated genes
Description: A rare, fatal, inborn error of metabolism disorder characterized by respiratory distress and severe hypotonia at birth, severe global developmental delay, early-onset intractable seizures, myopathic facies with craniofacial dysmorphism (trigonocephaly/progressive microcephaly, low anterior hairline, arched eyebrows, hypotelorism, strabismus, small nose, prominent philtrum, thin upper lip, high-arched palate, micrognathia, malocclusion), severe, congenital flexion joint contractures and elevated serum creatine kinase levels. Scoliosis, optic atrophy, mild hepatomegaly, and hypoplastic genitalia may also be associated.
Identifier: ORPHA:329178
Parent terms: is a Disorder of multiple glycosylation; is a Congenital disorder of glycosylation with epilepsy as a major feature; is a Congenital muscular dystrophy due to dystroglycanopathy; is a Rare syndromic intellectual disability without multiple congenital anomalies/dysmorphic syndrome; is a Congenital disorder of glycosylation with hepatic involvement

Associated genes (1):
- DPM2 (dolichyl-phosphate mannosyltransferase subunit 2, regulatory): disease-causing germline mutation(s), PMID:23109149
